Organism: Macaca mulatta
Source: Gene Ontology annotations
Aspect: biological process
Evidence codes: IBA biological aspect of ancestor; IEA electronic annotation; ISS sequence or structural similarity

Genes annotated directly (6):
- BTC (betacellulin): involved in, IBA
- EPGN (epithelial mitogen): involved in, IBA; IEA
- EREG (epiregulin): involved in, IBA; IEA
- IGF2 (insulin like growth factor 2): involved in, IBA; IEA
- Q9BDM6: involved in, ISS
- TGFA (transforming growth factor alpha): involved in, IBA

Genes annotated directly: involved in, IEA (13):
- CD28 (CD28 molecule)
- EDN1 (endothelin 1)
- EDN3 (endothelin 3)
- EGF (epidermal growth factor)
- IGF1 (insulin like growth factor 1)
- IL1A (interleukin 1 alpha)
- IL1B (interleukin 1 beta)
- INS (insulin)
- INSR (insulin receptor)
- LRP5 (LDL receptor related protein 5)
- NUP62 (nucleoporin 62)
- PDGFB (platelet derived growth factor subunit B)
- PDGFRB (platelet derived growth factor receptor beta)

Further genes annotated to more specific terms (14):
CDC20 PRAP1 ANAPC11 ANAPC7 PLK1 CDC16 SKA1 RB1 ANAPC5 MAD2L1BP SKA3 CDC23 NSMCE2 CUL3

GO term: positive regulation of mitotic nuclear division
Any process that activates or increases the frequency, rate or extent of mitosis.
Identifier: GO:0045840
Synonyms: positive regulation of mitosis; up regulation of mitosis; up-regulation of mitosis; upregulation of mitosis
Parent terms: is a regulation of mitotic nuclear division; is a positive regulation of nuclear division; is a positive regulation of cell cycle process
Regulates: positively regulates mitotic nuclear division
Child terms with annotated genes: positive regulation of mitotic metaphase/anaphase transition (14)
